Curated Gene Ontology annotations of one organism
Evidence codes: ISS sequence or structural similarity

mitochondrial inner membrane (cellular component, GO:0005743)
- MT-CYB (Cytochrome b): located in, ISS

Organism: Sorex minutissimus
